Organism: Mus musculus (genes given as human orthologs)
Source: Harmonizome dataset MPO Gene-Phenotype Associations
Set type: phenotype
Association: gene-phenotype associations from phenotyping studies of knockout mice
Measurement: association by various assays depending on phenotype

Genes (1202):
ABCB1, ABCD1, ABCD2, ABCG1, ABHD12, ABL1, ACE, ACKR3, ACKR4, ACP2, ACSL3, ADA, ADAM8, ADCYAP1, ADGRB1, ADGRE1, ADGRF5, ADIPOQ, ADM, ADRB2, ADRM1, AFF1, AGER, AHNAK, AHR,
AICDA, AIM2, AIRE, AKAP13, AKAP9, AKR1A1, AMPD3, ANK1, ANKH, ANKRD11, ANPEP, AP1G1, APC, APEX2, APLF, APOE, APPL1, AR, ARHGAP15, ARHGDIA, ARHGDIB, ARHGEF1, ARHGEF4, ARHGEF6, ARID3A,
ARID4A, ARID5A, ARID5B, ARL4D, ARSA, ARSG, ASL, ASNS, ASXL1, ATF2, ATG16L2, ATM, ATP11C, ATP1A3, ATP2A2, ATP6V0D2, AVPR1A, B2M, B3GNT2, B3GNT5, B3GNT6, B4GALT1, B9D1, BACH2, BAD,
BAG3, BANK1, BATF, BATF3, BAX, BBC3, BCL10, BCL11A, BCL11B, BCL2, BCL2L1, BCL2L11, BCL3, BCL6, BCL6B, BCLAF1, BGLAP, BHLHE40, BHLHE41, BIRC2, BIRC3, BLNK, BMAL1, BMF, BRAF,
BST1, BTK, BTLA, BTRC, BUB1B, C1orf198, C3, C3AR1, C4A, C5AR1, CACNB4, CACYBP, CADM1, CALCRL, CAMK4, CARD11, CARM1, CARMIL2, CARTPT, CASP3, CAV1, CBFA2T3, CBFB, CBL, CBLB,
CBX2, CCBE1, CCDC171, CCDC86, CCL13, CCL19, CCL25, CCL5, CCL7, CCN3, CCNB2, CCND3, CCR1, CCR10, CCR2, CCR3, CCR4, CCR5, CCR6, CCR7, CCR9, CD151, CD19, CD1D, CD200,
CD207, CD22, CD226, CD247, CD27, CD274, CD276, CD28, CD2AP, CD300C, CD36, CD37, CD3D, CD3E, CD3G, CD4, CD40, CD40LG, CD44, CD47, CD48, CD5, CD5L, CD68, CD69,
CD7, CD70, CD72, CD74, CD79A, CD79B, CD80, CD81, CD83, CD84, CD86, CD8A, CD8B, CDH17, CDK5RAP2, CDK6, CDKN1A, CDKN1B, CDKN2A, CDKN2B, CDKN2C, CDS2, CEBPA, CEBPB, CEBPE,
CERS6, CHD2, CHD7, CHI3L1, CHRNA7, CHRNA9, CHRNB2, CHST1, CHST3, CIITA, CISH, CLCN7, CLDN18, CLEC10A, CLEC1B, CLEC2D, CLEC4E, CLEC4G, CLEC6A, CLK1, CLPP, CMKLR1, CNN2, CNOT3, CNTF,
COL10A1, COMMD3-BMI1, COMT, CORO1A, CP, CPAP, CR2, CREBBP, CRH, CRIP3, CRLF2, CRTAM, CSF1, CSF1R, CSF2, CSF3, CSF3R, CTBS, CTCF, CTLA4, CTSD, CTSE, CTSK, CTSV, CUX1,
CX3CL1, CX3CR1, CXCL10, CXCL12, CXCL14, CXCL16, CXCR2, CXCR4, CXCR5, CYBC1, CYCS, CYLD, CYP19A1, CYP1A1, CYP27B1, CYTIP, DAPP1, DBNL, DCBLD2, DCK, DCLRE1C, DCSTAMP, DDIT3, DDX27, DEF6,
DGKA, DGKZ, DIAPH1, DIDO1, DKC1, DKK2, DKK3, DLK1, DLL1, DMTF1, DNAJC15, DNMT3B, DNTT, DOCK2, DOCK8, DOK1, DOK3, DRD2, DTX1, DUSP10, DUSP4, E2F1, E2F2, E2F4, EBAG9,
EBF1, EBI3, EEF1A2, EGR1, EIF2AK2, EIF2B5, ELF1, ELF4, ELK4, ELMOD1, EN1, ENTPD1, ENTPD5, ENTPD7, EOMES, EP300, EPAS1, EPG5, EPHB6, EPM2A, EPS15, ERAP1, ERCC1, ERCC2, ERCC6,
ERCC8, ERG, ERN1, ESR1, ESR2, ESRRA, ETS1, EWSR1, EXO1, F3, FADS1, FARP2, FARSA, FAS, FASLG, FBLIM1, FBN1, FBXO7, FCAMR, FCER1G, FCER2, FCGR2B, FCMR, FES, FFAR2,
FGF23, FGFR3, FLI1, FLT3, FLT3LG, FNIP1, FOS, FOSL2, FOXN1, FOXO3, FOXP1, FOXP2, FOXP3, FOXQ1, FSHR, FUS, FUT4, FYB1, FYN, FZD9, G6PC2, GAB2, GABPA, GABPB2, GADD45A,
GADD45B, GADD45G, GALC, GALNT1, GALR2, GAPT, GATA1, GATA3, GBA1, GCLC, GCNT1, GCNT2, GFI1, GGT1, GIMAP1-GIMAP5, GIMAP6, GIT2, GJC2, GJD4, GLB1, GLMP, GNAI2, GNMT, GNPTAB, GNRH1,
GON4L, GPC3, GPER1, GPR132, GPR15, GPR183, GPR55, GPR68, GPR83, GPSM3, GRAP, GRAP2, GRN, GSE1, GSN, GSX1, H2AX, HAVCR1, HAVCR2, HAX1, HBP1, HCK, HCLS1, HCST, HELLS,
HHEX, HIVEP2, HIVEP3, HJV, HLA-A, HLA-DMA, HLA-DOA, HLA-DQA1, HLA-DQB1, HLA-G, HMGN5, HNRNPLL, HOXA5, HOXB8, HOXC4, HP1BP3, HPRT1, HR, HRG, HRH1, HSD17B11, HSD17B4, HSH2D, HSPG2, HTR3A,
HTRA2, IAPP, ICAM1, ICOS, ICOSLG, ID1, ID2, ID3, IDE, IDO1, IDUA, IER3, IFI44, IFITM1, IFNAR1, IFNAR2, IFNB1, IFNE, IFNG, IFNGR1, IFNGR2, IGF2, IGHD, IGHG1, IGHM,
IGKC, IGLC1, IGLL1, IKBKG, IKZF1, IKZF3, IL10, IL11RA, IL12B, IL12RB2, IL13, IL13RA1, IL15, IL15RA, IL17A, IL17C, IL17F, IL17RA, IL17RB, IL18, IL1R1, IL1RN, IL2, IL20RA, IL20RB,
IL21, IL21R, IL23A, IL23R, IL25, IL27, IL27RA, IL2RA, IL2RB, IL2RG, IL31RA, IL33, IL34, IL36R, IL4, IL4R, IL5, IL5RA, IL6, IL6ST, IL7, IL7R, IL9R, IMPDH1, IMPDH2,
ING1, INPP4B, INPP5D, INS, IRAK3, IRAK4, IRF1, IRF2, IRF4, IRF8, IRS1, ITFG2, ITGA4, ITGA6, ITGAD, ITGAE, ITGAL, ITGAM, ITGAX, ITGB2, ITGB3, ITGB6, ITGB7, ITK, ITPKB,
JAG2, JAK1, JAK2, JAK3, JCHAIN, JDP2, JUND, KAT6A, KAZN, KCNA5, KCNJ12, KDELR1, KDM4C, KIAA1549L, KIFAP3, KISS1R, KIT, KITLG, KL, KLF13, KLF15, KLHDC2, KLHL6, KLRK1, KMT2A,
KMT2E, KMT5B, KPTN, KRAS, KSR1, LAG3, LAIR1, LAMA2, LAPTM5, LAT, LAT2, LAX1, LBR, LCK, LCN2, LCP2, LDLR, LECT2, LEP, LEPR, LGALS3, LGALS9B, LGMN, LIF, LIFR,
LIG4, LILRB3, LILRB4, LIMD1, LIMK2, LIPA, LITAF, LMO2, LNX1, LRFN2, LRMDA, LRP5, LRRK1, LRRK2, LSP1, LTA, LTB, LTBR, LY75, LY86, LY9, LY96, LYL1, LYN, LYST,
LYZ, MADCAM1, MAEA, MALT1, MAML1, MAN2A1, MAN2B1, MANBA, MAP3K14, MAP3K2, MAP3K8, MAP4K1, MAP4K3, MAP4K5, MAPK14, MAPK3, MAPK8, MAPK9, MAPKAPK2, MARCHF1, MARCHF7, MARK2, MAVS, MBP, MC4R,
MCF2L, MCL1, MCM4, MCPH1, MDC1, MDK, MDM2, MED18, MEFV, MERTK, MFAP2, MFNG, MFSD8, MGAT2, MIER1, MINDY1, MIR122, MIR150, MIR155, MIR181D, MIR210, MITF, MMP12, MMP19, MMP2,
MMP9, MOG, MPG, MPO, MPZ, MPZL2, MR1, MRAS, MRC1, MRE11, MRPL54, MS4A1, MSH2, MSI2, MSX2, MTA2, MTOR, MTSS1, MTUS1, MUC2, MX1, MXI1, MYB, MYBL1, MYC,
MYD88, MYL12A, MYO1G, MYSM1, MYT1L, NAGLU, NBN, NCAPH2, NCKAP1L, NCOA3, NCOR1, NCOR2, NCR1, NDFIP1, NDST3, NDUFS4, NEDD4, NEDD9, NEU1, NF1, NFAT5, NFATC1, NFATC2, NFATC2IP, NFE2,
NFE2L2, NFIL3, NFKB1, NFKB2, NFKBIA, NFKBIB, NFKBID, NFKBIE, NFKBIZ, NGFR, NHEJ1, NIPAL3, NKX2-3, NLK, NLRC3, NLRC5, NLRP3, NLRP6, NOD2, NOS1, NOS2, NOTCH1, NOTCH2, NOTCH3, NPC1,
NPC2, NPM1, NPR3, NPY1R, NPY2R, NQO1, NQO2, NR1D2, NR3C1, NRAS, NUP98, NXNL1, OGG1, ORAI1, OSCAR, OTUB2, OTUD7B, P2RX5, P2RX7, PAG1, PARL, PARP14, PARVB, PATZ1, PAWR,
PAX1, PAX5, PBX1, PCGF2, PCNA, PCSK1, PDCD1, PDCD1LG2, PDK4, PDLIM7, PEDS1, PELI1, PEX3, PEX7, PFDN1, PGAP3, PGM3, PGR, PHC1, PI16, PICALM, PIGR, PIK3AP1, PIK3C2A, PIK3CD,
PIK3CG, PIK3R1, PIM2, PITX3, PKN1, PKNOX1, PLA2G10, PLA2G15, PLA2G2D, PLA2G6, PLAT, PLAU, PLCD1, PLCG2, PLCL2, PLP1, PMAIP1, PMS2, PNP, POLB, POLL, POLM, POLQ, POSTN, POU1F1,
POU2AF1, POU2F2, PPARG, PPIA, PPM1D, PPP3CA, PPP3CB, PPP5C, PRDM1, PRDX1, PRF1, PRKAG1, PRKCB, PRKCD, PRKCE, PRKCH, PRKCQ, PRKCZ, PRKDC, PRMT3, PROX1, PRPH2, PRPSAP2, PRSS50, PSAP,
PSMB10, PSMB11, PSMB9, PSME3, PSTPIP2, PTCRA, PTGER1, PTGER2, PTGER4, PTGS2, PTH, PTHLH, PTN, PTPN11, PTPN13, PTPN2, PTPN22, PTPN6, PTPN9, PTPRC, PTPRCAP, PTPRE, PTPRJ, PTTG1, PYCARD,
RAC2, RAD50, RAF1, RAG1, RAG2, RAP1A, RARRES2, RASA3, RASGRP1, RASGRP3, RASSF2, RASSF5, RB1, RBBP7, RC3H1, RCAN1, REG3G, REL, RELA, RELB, REV1, REV3L, RFTN1, RFX5, RGS1,
RGS10, RGS13, RGS2, RGS3, RGS5, RHBDD3, RHBDF2, RHO, RHOG, RHOH, RIC1, RIF1, RIGI, RIOX2, RIPK1, RIPK2, RNASE10, RNF128, RNF168, RNF8, RORC, RPA1, RPL22, RRAS, RRAS2,
RSAD2, RUNX1, RUNX2, RUNX3, RUVBL2, RXRA, S1PR1, S1PR2, S1PR5, SAC3D1, SACK1G, SAMSN1, SAP130, SASH3, SATB1, SBNO2, SCARF1, SCMH1, SCTR, SCYL1, SELENOK, SELL, SELPLG, SEMA4A, SEMA4D,
SEMA5B, SENP1, SEPTIN8, SERPINB2, SERPINB9, SERPINI2, SETD1A, SETD5, SETDB1, SETMAR, SFN, SFRP1, SFTPD, SGMS1, SGMS2, SGO1, SGPL1, SH2B2, SH2B3, SH2D1A, SH2D2A, SH2D3C, SH3BP2, SHARPIN, SHCBP1,
SIAE, SIGLEC1, SIGLEC10, SIGLEC15, SIRPA, SIRT1, SIRT2, SIRT6, SIRT7, SIT1, SKAP1, SKAP2, SKIL, SKP2, SLA, SLC19A1, SLC29A3, SLC35C1, SLC37A4, SLC39A3, SLC4A2, SLC4A4, SLCO1A2, SLPI, SLX4,
SMAD3, SMAD7, SMARCAL1, SMC3, SMPD1, SMS, SNAI2, SOAT1, SOCS1, SORBS1, SOX13, SOX4, SP3, SPARC, SPEN, SPHK1, SPHK2, SPI1, SPIB, SPIC, SPN, SPNS2, SPP1, SPPL2A, SPTA1,
SQSTM1, SRPX, SSBP2, ST14, ST3GAL4, ST6GAL1, ST8SIA1, STAT1, STAT2, STAT3, STAT4, STAT5A, STAT5B, STAT6, STEAP4, STK17B, STK4, SUCNR1, SUCO, SUMF1, SUZ12, SWAP70, SYK, SYTL1, TAC4,
TACC3, TANK, TAP1, TAP2, TAPBP, TBATA, TBC1D10C, TBK1, TBX21, TCF12, TCF3, TCF4, TCF7, TCIRG1, TDP2, TERC, TESPA1, TET2, TFAP4, TGFB1, TGFBI, TGM2, THBS1, THEMIS, THRA,
THRB, TICAM1, TIGIT, TIMD4, TIMMDC1, TIPE2, TIRAP, TLR2, TLR4, TLR7, TLR8, TLR9, TLX1, TMC6, TMEM127, TMEM64, TMEM98, TMUB1, TNF, TNFAIP3, TNFRSF10A, TNFRSF11A, TNFRSF11B, TNFRSF13B, TNFRSF13C,
TNFRSF14, TNFRSF17, TNFRSF18, TNFRSF1A, TNFRSF1B, TNFRSF21, TNFRSF25, TNFRSF4, TNFRSF8, TNFRSF9, TNFSF10, TNFSF11, TNFSF12, TNFSF13, TNFSF13B, TNFSF14, TNFSF15, TNFSF4, TNIP1, TOB2, TOM1L2, TOX, TP53, TP53BP1, TPP2,
TRAF1, TRAF2, TRAF3, TRAF3IP2, TRAF5, TRAF6, TRBV14, TRDMT1, TREM1, TRIB1, TRIB2, TRIM21, TRPM2, TRPV5, TSC22D3, TSHR, TSLP, TSPAN2, TSPAN32, TSPAN33, TUSC2, TWSG1, TXNIP, TYK2, TYROBP,
UACA, UBE2B, UBE2N, UNC13D, UNC93B1, UNG, URI1, USP18, USP21, USP42, VAV1, VAV2, VCAM1, VCF1, VCP, VDR, VEGFA, VPREB1, VTCN1, WAS, WDR1, WDR37, WDTC1, WIPF1, WNT1,
WNT4, WTAP, XCL1, XPA, XPNPEP1, XRCC5, XRCC6, XYLT1, ZAP70, ZBTB1, ZBTB16, ZBTB32, ZBTB46, ZBTB7A, ZBTB7B, ZC3H12A, ZC3H12D, ZC3HC1, ZDHHC13, ZEB1, ZFP36, ZFPM1, ZNF175, ZNF205, ZNF318,
ZNF335, ZP1

Gene list: abnormal mononuclear cell morphology
any structural anomaly of a leukocyte with a single non-segmented nucleus in the mature form (Mammalian Phenotype Ontology, MP_0008247)
Link: http://www.informatics.jax.org/searches/Phat.cgi?id=MP:0008247
